Organism: Rattus norvegicus
Source: Rat Genome Database disease ontology annotations
Further genes annotated only to more specific terms: 306
Evidence codes: ISS sequence or structural similarity

Genes annotated directly (1):
- Inhba (inhibin subunit beta A): ISS from MouseDO

Disease: prolapse of female genital organ
A female reproductive system disease that is characterized by the descent of one or more of the pelvic structures (bladder, uterus, vagina) from the normal anatomic location toward or through the vaginal opening.
Identifier: DOID:1284
Parent terms: is a female reproductive system disease
Child terms with annotated genes: enterocele (306)
